Organism: Danio rerio
Source: Gene Ontology annotations
Aspect: molecular function
Further genes annotated only to more specific terms: 397
Evidence codes: IDA direct assay; IEA electronic annotation

Genes annotated directly (1):
- plcd4a (phospholipase C, delta 4a): enables, IDA PMID:28463110

Genes annotated directly: enables, IEA (12):
gpsm1a gpsm2l gpsm3 rap1gapb rap1gapl rasgef1ba rasgef1bb rgs12a rgs12b rgs14a rgs14b zgc:63863

GO term: GTPase regulator activity
Binds to and modulates the activity of a GTPase.
Identifier: GO:0030695
Parent terms: is a nucleoside-triphosphatase regulator activity
Child terms with annotated genes: guanyl-nucleotide exchange factor activity (213); GDP-dissociation inhibitor activity (5); GTPase activator activity (212)
